Organism: Homo sapiens
Source: Enrichr library Rummagene signatures
Set type: gene sets mined from supplementary tables of open-access papers
Resource: https://rummagene.com/

Labelled down (34):
MORF4L2, NEUROD1, NFKBIB, NR1H4, NUCLEOLIN, NUP88, PSMB10, RAB2A, REL, SIGMAR1, SIX2, SLC9A1, SMAD1, SMAD6, SMARCC1, SMO, SOD2, SPPL3, SREBF2, SRSF9, TADA3, TAF6, TFE3, TGIF1, TNIP1,
TP53INP2, TRADD, TRIM32, TRIM38, YWHAQ, ZBTB7A, ZC3H12A, ZNF219, ZNF593

Set: PMC6547541-13059 2019 1713 MOESM2 ESM.xlsx-Betw DN-Unnamed 76
Study: PMC6547541
